# filopodium

Organism: Homo sapiens
Source: Harmonizome dataset GO Cellular Component Annotations 2023
Set type: cellular component
Association: gene-cellular component associations from curated gene annotations
Measurement: association by literature curation

Thin, stiff protrusion extended by the leading edge of a motile cell such as a crawling fibroblast or amoeba, or an axonal or dendritic growth cone, or a dendritic shaft. (Gene Ontology, GO_0030175)

Genes (61):
- ACTA1 (actin alpha 1, skeletal muscle)
- ACTA2 (actin alpha 2, smooth muscle)
- ACTC1 (actin alpha cardiac muscle 1)
- ACTG2 (actin gamma 2, smooth muscle)
- ACTN2 (actinin alpha 2)
- ANTXR1 (ANTXR cell adhesion molecule 1)
- ARF6 (ARF GTPase 6)
- CD302 (CD302 molecule)
- CDC42 (cell division cycle 42)
- CXADR (CXADR cell adhesion molecule)
- DAG1 (dystroglycan 1)
- DMD (dystrophin)
- DNALI1 (dynein axonemal light intermediate chain 1)
- ERMN (ermin)
- EZR (ezrin)
- FGF13 (fibroblast growth factor 13)
- FMR1 (fragile X messenger ribonucleoprotein 1)
- FSCN1 (fascin actin-bundling protein 1)
- FSCN3 (fascin actin-bundling protein 3)
- FXR1 (FMR1 autosomal homolog 1)
- FXR2 (FMR1 autosomal homolog 2)
- GAP43 (growth associated protein 43)
- GPM6A (glycoprotein M6A)
- IQGAP2 (IQ motif containing GTPase activating protein 2)
- ITGA3 (integrin subunit alpha 3)
- ITGAV (integrin subunit alpha V)
- ITGB1 (integrin subunit beta 1)
- ITGB3 (integrin subunit beta 3)
- KITLG (KIT ligand)
- LCP1 (lymphocyte cytosolic protein 1)
- MAP2 (microtubule associated protein 2)
- MSN (moesin)
- MTM1 (myotubularin 1)
- MYO10 (myosin X)
- MYO1B (myosin IB)
- MYO3A (myosin IIIA)
- NF2 (NF2, moesin-ezrin-radixin like (MERLIN) tumor suppressor)
- PALM (paralemmin)
- PDPN (podoplanin)
- PODXL (podocalyxin like)
- PPP1R9B (protein phosphatase 1 regulatory subunit 9B)
- RAPGEF3 (Rap guanine nucleotide exchange factor 3)
- RDX (radixin)
- RIPOR2 (RHO family interacting cell polarization regulator 2)
- RUFY3 (RUN and FYVE domain containing 3)
- SCIMP (SLP adaptor and CSK interacting membrane protein)
- SHTN1 (shootin 1)
- SPATA13 (spermatogenesis associated 13)
- SPEF1 (sperm flagellar and cilia associated 1)
- SYNE2 (spectrin repeat containing nuclear envelope protein 2)
- TBC1D10C (TBC1 domain family member 10C)
- TENM2 (teneurin transmembrane protein 2)
- TRPV4 (transient receptor potential cation channel subfamily V member 4)
- TUBB3 (tubulin beta 3 class III)
- TWF1 (twinfilin actin binding protein 1)
- TWF2 (twinfilin actin binding protein 2)
- UNC5C (unc-5 netrin receptor C)
- UTRN (utrophin)
- VCAM1 (vascular cell adhesion molecule 1)
- VIL1 (villin 1)
- WASH3P (WASP family homolog 3, pseudogene)

Link: http://amigo.geneontology.org/amigo/term/GO:0030175
